# ZNF641 (zinc finger protein 641)

Organism: Homo sapiens
Source: ChEA3 tissue library, urinary
Content: genes co-expressed with the factor in samples of this tissue

Co-expressed genes (300):
MRTFB PPP1R12B LPP SPG11 ABCA8 ADAM28 MLH3 AKAP6 RAB11FIP1P1 UBR2 DMTF1 TBCK TOGARAM1 PIAS1 KMT2C ZNF280D VPS13B DDX3P1 DDX18P1 TRAJ17 ATG2B CHD9 ABCA10 ZNF655 CIITA
MBD5 RP11-795J1.2 BRD10 TXNP5 APPL2 AKAP11 TET2 MON2 TRIM4 PARP8 ENTPD1 SCAF11 BPTF TRAJ30 AKAP9 PBX1 GOLGA8N CPED1 NF1 PTCH1 PIK3C3 BMP2KL TIGD1 POC1B NCOA1
VPS13C NAIP SPACA5 BAZ2B FKBP1AP2 ARID2 MARF1 GPRASP1 ZNF559 SOS1 SYNPO2 ZFP14 NANOGP4 ZNF780B ST8SIA3 IGSF10 RP11-271K11.5 PCM1 MUC5B B4GALNT2 PEAK1 SYNRG RP11-162G10.1 ABCC9 RP11-456J20.2
GREM2 RP11-220I1.4 RP11-712B9.6 BBS9 ARHGEF6 RBBP8P1 FGD2 PZP ZNF407 ZNF224 CC2D2A BRD7P4 RBL2 ZNF780A ABI3BP ATF7IP CYP3A5 FAXDC2 TRIM66 SLC24A1 TRIP11 CYBRD1 REV3L FBXL4 RP11-467I20.4
POU5F2 ARHGEF9 BCAS3 ASH1L OR2A3P NIP7P3 SORBS1 GLP2R ATP9B FHL5 SSBP2 FAM228B RP11-342L8.2 BICRAL HERC2P9 ZNF493 ZNF700 RESF1 RP11-484D2.3 ZNF33A TRIM38 UNC80 RIC3 OR52B5P ZNF292
ERCC6 FAM47E HGSNAT NHLRC2 MAS1L RP11-204M4.1 TSHZ2 ZNF33B DENND4A TTC17 SUPT20H AC000374.1 ZNF652 SPIN2A PHYKPL RP11-927P21.12 TTC39B ZNF782 USP34 CLASP2 RP1-37M3.8 LNPEP KIAA1328 ZNF562 DMD
FRK ARID1B TENT2 RP11-690D19.4 ANTXR1 ANXA13 ZBTB37 SPDYE16 ZNF160 PPIP5K2 MFAP4 VPS13D ZNF37BP ZNF252P ARHGAP15 PCDHGB9P ZNF846 USF3 ONECUT1 RP11-2A1.1 RP11-647P12.2 CCDC141 ALMS1 RUFY2 CHRDL2
ZKSCAN1 WFDC1 GAB1 OGT PRELID3BP7 MYOM1 PARP6 B3GALT2 HLA-DQA1 PLN ABCA5 ZNF81 SLIT3 LRRC37A2 GIT2 STX7 ABCA9 BLTP1 NPIPB4 ADAMTSL3 CPLANE1 MKLN1 SMG1 PTGDR IRAG1
OR52H1 GSAP PLIN1 RP11-400G3.3 PLEKHA5 CYB5R4 ZNF471 LONP2 DICER1 ZNF37A SPARCL1 SZT2 APOL4 RUNX1T1 RP11-177N22.2 CD302 KMT2A CYP7B1 SETX SPDYE10 DOP1A ZFYVE26 ICE2 VPS8 MGA
KLF8 ZNF225 CTD-2381F24.1 COX5BP3 BNIP3P42 INTU RLIMP1 DNHD1 MCTP2 GARNL3 DDHD1 SPATA6L NFX1 DDR2 AAK1 CSPG4P12 ZNF528 APOD ZNF558 DGLUCY LINS1 TRAJ22 ERVW-1 RP11-124L9.2 AMN1
HEATR5B CCDC30 RAD51B MAML2 GOLGA5P1 OMG ZNF441 GOLGA2P5 ARHGAP28 POGZ NFAT5 CCDC125 PHB1P2 LDLRAD4 RP11-526K21.2 RP11-464I4.1 BBIP1 MAPK10 AC003989.4 SMG1P1 SOS2 SECISBP2 TEP1 RICTOR CLEC2D
ZDHHC21 FBXO25 FNTA CCL21 NANOGP5 NOPCHAP1 HELZ SYNE1 UTRN HMGB3P32 RP11-274B21.1 RPL21P123 MARK3P1 CCDC3 ACP6 ERCC6L2 ADRA2A ADGB ALG11 SESN3 CTD-2183H9.7 REL RABGAP1L DNAAF9 NAPG
